Organism: Gallus gallus
Source: Gene Ontology annotations
Aspect: molecular function
Evidence codes: IBA biological aspect of ancestor; IEA electronic annotation; ISS sequence or structural similarity

Genes annotated directly (2):
- CARS (cysteinyl-tRNA synthetase): enables, IEA; IBA; ISS
- CARS2 (cysteinyl-tRNA synthetase 2, mitochondrial (putative)): enables, IEA; IBA

GO term: cysteine-tRNA ligase activity
Catalysis of the reaction: ATP + L-cysteine + tRNA(Cys) = AMP + diphosphate + L-cysteinyl-tRNA(Cys).
Identifier: GO:0004817
Synonyms: cysteinyl-tRNA synthetase activity
Parent terms: is a aminoacyl-tRNA ligase activity
